mitochondrial respiratory chain complex assembly
Homo sapiens, Harmonizome dataset GO Biological Process Annotations 2023

The aggregation, arrangement and bonding together of a set of components to form a mitochondrial respiratory chain complex. (Gene Ontology, GO_0033108)

Link: http://amigo.geneontology.org/amigo/term/GO_0033108
Set type: biological process
Association: gene-biological process associations from curated gene annotations
Measurement: association by literature curation

Genes (91):
- NUBPL (NUBP iron-sulfur cluster assembly factor, mitochondrial)
- PET117 (PET117 cytochrome c oxidase chaperone)
- LYRM2 (LYR motif containing 2)
- NDUFA10 (NADH:ubiquinone oxidoreductase subunit A10)
- NDUFAF6 (NADH:ubiquinone oxidoreductase complex assembly factor 6)
- TMEM186 (transmembrane protein 186)
- NDUFAF2 (NADH:ubiquinone oxidoreductase complex assembly factor 2)
- FOXRED1 (FAD dependent oxidoreductase domain containing 1)
- SDHAF1 (succinate dehydrogenase complex assembly factor 1)
- NDUFS7 (NADH:ubiquinone oxidoreductase core subunit S7)
- NDUFA2 (NADH:ubiquinone oxidoreductase subunit A2)
- UQCC5 (ubiquinol-cytochrome c reductase complex assembly factor 5)
- UQCRFS1 (ubiquinol-cytochrome c reductase, Rieske iron-sulfur polypeptide 1)
- NDUFB1 (NADH:ubiquinone oxidoreductase subunit B1)
- DMAC2 (distal membrane arm assembly component 2)
- AIFM1 (apoptosis inducing factor mitochondria associated 1)
- COX16 (cytochrome c oxidase assembly factor COX16)
- COX19 (cytochrome c oxidase assembly factor COX19)
- NDUFAB1 (NADH:ubiquinone oxidoreductase subunit AB1)
- OMA1 (OMA1 zinc metallopeptidase)
- NDUFB8 (NADH:ubiquinone oxidoreductase subunit B8)
- TAFAZZIN (tafazzin, phospholipid-lysophospholipid transacylase)
- NDUFS2 (NADH:ubiquinone oxidoreductase core subunit S2)
- NDUFS5 (NADH:ubiquinone oxidoreductase subunit S5)
- SLC25A33 (solute carrier family 25 member 33)
- UQCC3 (ubiquinol-cytochrome c reductase complex assembly factor 3)
- BCS1L (BCS1 ubiquinol-cytochrome c reductase complex chaperone)
- COA1 (cytochrome c oxidase assembly factor 1)
- TMEM223 (transmembrane protein 223)
- TIMM21 (translocase of inner mitochondrial membrane 21)
- FASTKD3 (FASTK mitochondrial RNA regulator 3)
- SDHAF4 (succinate dehydrogenase complex assembly factor 4)
- TMEM126B (transmembrane protein 126B)
- NDUFB10 (NADH:ubiquinone oxidoreductase subunit B10)
- NDUFA5 (NADH:ubiquinone oxidoreductase subunit A5)
- UQCC4 (ubiquinol-cytochrome c reductase complex assembly factor 4)
- NDUFB6 (NADH:ubiquinone oxidoreductase subunit B6)
- LYRM7 (LYR motif containing 7)
- SCO2 (synthesis of cytochrome C oxidase 2)
- UQCC1 (ubiquinol-cytochrome c reductase complex assembly factor 1)
- ACAD9 (acyl-CoA dehydrogenase family member 9)
- SMIM20 (small integral membrane protein 20)
- NDUFS4 (NADH:ubiquinone oxidoreductase subunit S4)
- NDUFA8 (NADH:ubiquinone oxidoreductase subunit A8)
- NDUFA9 (NADH:ubiquinone oxidoreductase subunit A9)
- NDUFAF3 (NADH:ubiquinone oxidoreductase complex assembly factor 3)
- NDUFS8 (NADH:ubiquinone oxidoreductase core subunit S8)
- NDUFA1 (NADH:ubiquinone oxidoreductase subunit A1)
- NDUFS1 (NADH:ubiquinone oxidoreductase core subunit S1)
- COX18 (cytochrome c oxidase assembly factor COX18)
- SDHAF2 (succinate dehydrogenase complex assembly factor 2)
- COA5 (cytochrome c oxidase assembly factor 5)
- NDUFA11 (NADH:ubiquinone oxidoreductase subunit A11)
- NDUFAF1 (NADH:ubiquinone oxidoreductase complex assembly factor 1)
- CHCHD4 (coiled-coil-helix-coiled-coil-helix domain containing 4)
- NDUFB2 (NADH:ubiquinone oxidoreductase subunit B2)
- NDUFA6 (NADH:ubiquinone oxidoreductase subunit A6)
- UQCC6 (ubiquinol-cytochrome c reductase complex assembly factor 6)
- NDUFC1 (NADH:ubiquinone oxidoreductase subunit C1)
- NDUFC2 (NADH:ubiquinone oxidoreductase subunit C2)
- SURF1 (SURF1 cytochrome c oxidase assembly factor)
- COX20 (cytochrome c oxidase assembly factor COX20)
- UQCC2 (ubiquinol-cytochrome c reductase complex assembly factor 2)
- NDUFB7 (NADH:ubiquinone oxidoreductase subunit B7)
- TMEM126A (transmembrane protein 126A)
- STMP1 (short transmembrane mitochondrial protein 1)
- NDUFB9 (NADH:ubiquinone oxidoreductase subunit B9)
- OXA1L (OXA1L mitochondrial inner membrane insertase)
- SDHAF3 (succinate dehydrogenase complex assembly factor 3)
- PET100 (PET100 cytochrome c oxidase chaperone)
- CHCHD7 (coiled-coil-helix-coiled-coil-helix domain containing 7)
- NDUFAF8 (NADH:ubiquinone oxidoreductase complex assembly factor 8)
- NDUFS3 (NADH:ubiquinone oxidoreductase core subunit S3)
- NDUFB5 (NADH:ubiquinone oxidoreductase subunit B5)
- NDUFB4 (NADH:ubiquinone oxidoreductase subunit B4)
- DMAC1 (distal membrane arm assembly component 1)
- NDUFB3 (NADH:ubiquinone oxidoreductase subunit B3)
- NDUFAF5 (NADH:ubiquinone oxidoreductase complex assembly factor 5)
- NDUFAF4 (NADH:ubiquinone oxidoreductase complex assembly factor 4)
- COA8 (cytochrome c oxidase assembly factor 8)
- ECSIT (ECSIT signaling integrator)
- COX14 (cytochrome c oxidase assembly factor COX14)
- SAMM50 (SAMM50 sorting and assembly machinery component)
- NDUFA3 (NADH:ubiquinone oxidoreductase subunit A3)
- COA3 (cytochrome c oxidase assembly factor 3)
- COX17 (cytochrome c oxidase copper chaperone COX17)
- NDUFB11 (NADH:ubiquinone oxidoreductase subunit B11)
- SCO1 (synthesis of cytochrome C oxidase 1)
- NDUFAF7 (NADH:ubiquinone oxidoreductase complex assembly factor 7)
- TTC19 (tetratricopeptide repeat domain 19)
- NDUFA13 (NADH:ubiquinone oxidoreductase subunit A13)
